Disease: combined deficiency of vitamin K-dependent clotting factors 1
Species: Homo sapiens
Database: Alliance of Genome Resources disease annotations
Description: A hereditary combined deficiency of vitamin K-dependent clotting factors that has material basis in homozygous or compound heterozygous mutation in the GGCX gene on chromosome 2p11.2.
Identifier: DOID:0112173
Synonyms: Factors II, VII, IX, And X, Combined Deficiency Of; Familial Multiple Coagulation Factor Deficiency III; FMFD III; Glutamic Acid, Deficient Gamma-Carboxylation Of; MCFD3; Multiple Coagulation Factor Deficiency III
Parent terms: is a autosomal recessive disease; is a hereditary combined deficiency of vitamin K-dependent clotting factors
Evidence codes: IAGP association of genotype and phenotype

Associated genes (1):
- GGCX (gamma-glutamyl carboxylase): implicated, IAGP PMID:15287948; IAGP PMID:16720838; IAGP
